# L-DOPA binding

Organism: Xenopus tropicalis
Source: Gene Ontology annotations
Aspect: molecular function
Evidence codes: IBA biological aspect of ancestor; IEA electronic annotation

Binding to L-DOPA, the modified amino acid (2S)-2-amino-3-(3,4-dihydroxyphenyl)propanoic acid.

Genes annotated directly (3):
- gpr143 (G protein-coupled receptor 143): enables, IEA; IBA
- gpr143l (G protein-coupled receptor 143 like): enables, IEA; IBA
- LOC100144286: enables, IBA

Identifier: GO:0072544
Parent terms: is a amino acid binding; is a carboxylic acid binding; is a modified amino acid binding
